Organism: Homo sapiens
Source: Probes & Drugs

Targets (4):
- TEAD2 (TEA domain transcription factor 2): biochemical pActivity 5.34
- TEAD3 (TEA domain transcription factor 3): biochemical pActivity 5.85
- TEAD1 (TEA domain transcription factor 1): biochemical pActivity 6.92
- TEAD4 (TEA domain transcription factor 4): biochemical pActivity 5.27

Compound: MSC-4106
